rolling
Homo sapiens, Harmonizome dataset GeneRIF Biological Term Annotations

Set type: biological term
Association: gene-biological term associations from literature-supported statements describing functions of genes
Measurement: association by literature curation

Genes (20):
- ADD2 (adducin 2)
- GCNT1 (glucosaminyl (N-acetyl) transferase 1)
- MADCAM1 (mucosal vascular addressin cell adhesion molecule 1)
- ITGA4 (integrin subunit alpha 4)
- FUT4 (fucosyltransferase 4)
- CD36 (CD36 molecule (CD36 blood group))
- SELP (selectin P)
- SPHK1 (sphingosine kinase 1)
- ITGB7 (integrin subunit beta 7)
- BSG (basigin (Ok blood group))
- MAPK8 (mitogen-activated protein kinase 8)
- SELPLG (selectin P ligand)
- ICAM1 (intercellular adhesion molecule 1)
- ITGAL (integrin subunit alpha L)
- SELE (selectin E)
- SELL (selectin L)
- FUT7 (fucosyltransferase 7)
- ADAM28 (ADAM metallopeptidase domain 28)
- SYK (spleen associated tyrosine kinase)
- ITGB2 (integrin subunit beta 2)
